deacylase activity
Rattus norvegicus, Gene Ontology annotations

Catalysis of the reaction: R-CO-X + H2O = R-COOH + HX, hydrolysis of an acyl group or groups from a substrate molecule.

Identifier: GO:0160215
Parent terms: is a catalytic activity
Child terms with annotated genes: aminoacyl-tRNA deacylase activity (13); acyl-CoA hydrolase activity (33); deacetylase activity (37); NAD-dependent protein lysine deacylase activity (7); protein lysine delactylase activity (4)
Aspect: molecular function
Evidence codes: IBA biological aspect of ancestor; IMP mutant phenotype; ISO sequence orthology; ISS sequence or structural similarity

Genes annotated directly (1):
- Pgap1 (post-GPI attachment to proteins inositol deacylase 1): enables, IMP PMID:14734546; ISS; IBA; ISO

Further genes annotated to more specific terms (84):
- Clybl (citramalyl-CoA lyase)
- Ppt2 (palmitoyl-protein thioesterase 2)
- Ndst1 (N-deacetylase and N-sulfotransferase 1)
- Ydjc (YdjC chitooligosaccharide deacetylase homolog)
- Desi1 (desumoylating isopeptidase 1)
- Ndst4 (N-deacetylase and N-sulfotransferase 4)
- Abcd1 (ATP binding cassette subfamily D member 1)
- Sirt7 (sirtuin 7)
- Ces2h (carboxylesterase 2H)
- Oard1 (O-acyl-ADP-ribose deacylase 1)
- Sirt4 (sirtuin 4)
- Sirt5 (sirtuin 5)
- Acot1 (acyl-CoA thioesterase 1)
- Acsbg2 (acyl-CoA synthetase bubblegum family member 2)
- Dtd2 (D-aminoacyl-tRNA deacylase 2)
- Abcd3 (ATP binding cassette subfamily D member 3)
- Olah (oleoyl-ACP hydrolase)
- Hdac7 (histone deacetylase 7)
- Aars1 (alanyl-tRNA synthetase 1)
- Desi2 (desumoylating isopeptidase 2)
- Acot11 (acyl-CoA thioesterase 11)
- Acot7 (acyl-CoA thioesterase 7)
- Hdac5 (histone deacetylase 5)
- Mta2 (metastasis associated 1 family, member 2)
- Lars1 (leucyl-tRNA synthetase 1)
- Aadac (arylacetamide deacetylase)
- Sirt2 (sirtuin 2)
- Mblac2 (metallo-beta-lactamase domain containing 2)
- Acat2l1 (acetyl-CoA acetyltransferase 2-like 1)
- Acot13 (acyl-CoA thioesterase 13)
- Iars1 (isoleucyl-tRNA synthetase 1)
- Hdac8 (histone deacetylase 8)
- Sirt6 (sirtuin 6)
- Hdac2 (histone deacetylase 2)
- Acot8 (acyl-CoA thioesterase 8)
- Aars2 (alanyl-tRNA synthetase 2, mitochondrial)
- Aarsd1 (alanyl-tRNA synthetase domain containing 1)
- Acot9 (acyl-CoA thioesterase 9)
- Acot5 (acyl-CoA thioesterase 5)
- Mier1 (MIER1 transcriptional regulator)
- Hdac1 (histone deacetylase 1)
- Hdac10 (histone deacetylase 10)
- Baat (bile acid CoA:amino acid N-acyltransferase)
- Macrod1 (mono-ADP ribosylhydrolase 1)
- Atxn3 (ataxin 3)
- Tars2 (threonyl-tRNA synthetase 2, mitochondrial)
- Prorsd1 (prolyl-tRNA synthetase associated domain containing 1)
- Hadha (hydroxyacyl-CoA dehydrogenase trifunctional multienzyme complex subunit alpha)
- Hdac6 (histone deacetylase 6)
- Vars2 (valyl-tRNA synthetase 2, mitochondrial)
- Sirt3 (sirtuin 3)
- Macrod2 (mono-ADP ribosylhydrolase 2)
- Vars1 (valyl-tRNA synthetase 1)
- Abcd2 (ATP binding cassette subfamily D member 2)
- Dtd1 (D-aminoacyl-tRNA deacylase 1)
- Hibch (3-hydroxyisobutyryl-CoA hydrolase)
- Hdac9 (histone deacetylase 9)
- Hdac1l (histone deacetylase 1-like)
- Them4 (thioesterase superfamily member 4)
- Ndst2 (N-deacetylase and N-sulfotransferase 2)
- Pigl (phosphatidylinositol glycan anchor biosynthesis, class L)
- Acot2 (acyl-CoA thioesterase 2)
- Lars2 (leucyl-tRNA synthetase 2, mitochondrial)
- Adprs (ADP-ribosylserine hydrolase)
- Ces1d (carboxylesterase 1D)
- Ppt1 (palmitoyl-protein thioesterase 1)
- Cln5 (CLN5 lysosomal BMP synthase)
- Pla2g6 (phospholipase A2 group VI)
- Ndst3 (N-deacetylase and N-sulfotransferase 3)
- Acot3 (acyl-CoA thioesterase 3)
- Suds3 (SIN3A corepressor complex component SDS3)
- Amdhd2 (amidohydrolase domain containing 2)
- Hdac11 (histone deacetylase 11)
- Iars2 (isoleucyl-tRNA synthetase 2, mitochondrial)
- Acnat2 (acyl-coenzyme A amino acid N-acyltransferase 2)
- Hdac3 (histone deacetylase 3)
- Mier2 (MIER family member 2)
- Acot12 (acyl-CoA thioesterase 12)
- Hdac4 (histone deacetylase 4)
- Acaa2 (acetyl-CoA acyltransferase 2)
- Hnf4a (hepatocyte nuclear factor 4, alpha)
- Them5 (thioesterase superfamily member 5)
- Acot4 (acyl-CoA thioesterase 4)
- Sirt1 (sirtuin 1)
